GO term: electron transport coupled proton transport
Species: Aspergillus nidulans FGSC A4
Database: Gene Ontology annotations
Description: The transport of protons against an electrochemical gradient, using energy from electron transport.
Identifier: GO:0015990
Parent terms: is a energy coupled proton transmembrane transport, against electrochemical gradient
Aspect: biological process
Evidence codes: IBA biological aspect of ancestor

Genes annotated directly: involved in, IBA (4):
- ANIA_04297 (NuoB/complex I 20 kDa subunit family protein)
- ANIA_11251 (NuoB/complex I 20 kDa subunit family protein)
- ANID_20001 (NADH-ubiquinone oxidoreductase subunit 5)
- ANID_20008 (NADH-ubiquinone oxidoreductase subunit 4)
